Organism: Canis lupus familiaris
Source: Gene Ontology annotations
Aspect: molecular function
Evidence codes: IEA electronic annotation

Genes annotated directly (1):
- MAT2B: enables, IEA

GO term: methionine adenosyltransferase regulator activity
Binds to and modulates the activity of methionine adenosyltransferase.
Identifier: GO:0048270
Synonyms: MAT regulator activity
Parent terms: is a enzyme regulator activity
